Gene group: Chloride channels
Species: Homo sapiens
Database: HGNC gene groups
Description: Chloride channels are a superfamily of poorly understood ion channels consisting of approximately 13 members.  Chloride channels display a variety of important physiological and cellular roles that include regulation of pH, volume homeostasis, organic solute transport, cell migration, cell proliferation and differentiation. Based on sequence homology the chloride channels can be subdivided into a number of groups. The importance of one such group, the CLC family of chloride channels, can be seen from the diseases that develop when the channel does not function normally.  This family of ion channels contains 10 or 12 transmembrane helices. Each protein forms a single pore. It has been shown that some members of this family form homodimers. In terms of primary structure, they are unrelated to known cation channels or other types of anion channels. Three CLC subfamilies are found in animals. CLC-1 ( P35523 ) is involved in setting and restoring the resting membrane potential of skeletal muscle, while other channels play important parts in solute concentration mechanisms in the kidney. These proteins contain two CBS domains. Chloride channels are also important for maintaining safe ion concentrations within plant cells.
Identifier: HGNC group 278
Parent terms: subgroup of Ion channels by channel type
Child terms with annotated genes: Chloride calcium-activated channels (14); CLC chloride channel and transporter family (CLCN) (9); Chloride channels, ATP-gated CFTR (CFTR) (1); Volume regulated anion channel subunits (LRRC8) (5)

Chloride calcium-activated channels (14):
ANO1, ANO10, ANO2, ANO3, ANO4, ANO5, ANO6, ANO7, ANO8, ANO9, BEST1, BEST2, BEST3, BEST4

CLC chloride channel and transporter family (CLCN) (9):
CLCN3, CLCN1, CLCNKB, CLCN5, CLCN2, CLCN6, CLCNKA, CLCN7, CLCN4

Chloride channels, ATP-gated CFTR (CFTR) (1):
CFTR

Volume regulated anion channel subunits (LRRC8) (5):
- LRRC8C (leucine rich repeat containing 8 VRAC subunit C)
- LRRC8A (leucine rich repeat containing 8 VRAC subunit A)
- LRRC8D (leucine rich repeat containing 8 VRAC subunit D)
- LRRC8B (leucine rich repeat containing 8 VRAC subunit B)
- LRRC8E (leucine rich repeat containing 8 VRAC subunit E)
